Organism: Homo sapiens
Source: Enrichr library GeDiPNet 2023
Set type: genes associated with a disease
Resource: http://gedipnet.bicnirrh.res.in/

Genes (13):
- ARL13B (ARF like GTPase 13B)
- ATP2A2 (ATPase sarcoplasmic/endoplasmic reticulum Ca2+ transporting 2)
- BBS2 (Bardet-Biedl syndrome 2)
- BBS5 (Bardet-Biedl syndrome 5)
- BBS9 (Bardet-Biedl syndrome 9)
- CEP290 (centrosomal protein 290)
- DYNC2H1 (dynein cytoplasmic 2 heavy chain 1)
- KIAA0586 (KIAA0586)
- LRRCC1 (leucine rich repeat and coiled-coil centrosomal protein 1)
- TMEM231 (transmembrane protein 231)
- TMEM67 (transmembrane protein 67)
- TRAPPC3 (trafficking protein particle complex subunit 3)
- WDR19 (WD repeat domain 19)

Set: Keratosis Follicularis
